glycolytic process
Arabidopsis thaliana, Gene Ontology annotations

The chemical reactions and pathways resulting in the breakdown of a carbohydrate into pyruvate, with the concomitant production of a small amount of ATP and the reduction of NAD(P) to NAD(P)H. Glycolysis begins with the metabolism of a carbohydrate to generate products that can enter the pathway and ends with the production of pyruvate. Pyruvate may be converted to acetyl-coenzyme A, ethanol, lactate, or other small molecules.

Identifier: GO:0006096
Parent terms: is a pyruvate metabolic process; is a generation of precursor metabolites and energy; is a carbohydrate catabolic process; is a pyridine nucleotide catabolic process; is a ADP catabolic process; is a ATP metabolic process; is a nicotinamide nucleotide metabolic process; part of aerobic respiration
Child terms with annotated genes: glycolytic process through fructose-6-phosphate (13)
Aspect: biological process
Evidence codes: IBA biological aspect of ancestor; IC inferred by curator; IDA direct assay; IEA electronic annotation; IMP mutant phenotype; ISS sequence or structural similarity; TAS traceable author statement

Genes annotated directly (23):
- FBA1 (fructose-bisphosphate aldolase 1): involved in, IEA; IBA; ISS PMID:21782461
- GAPCP-2 (glyceraldehyde-3-phosphate dehydrogenase of plastid 2): involved in, IBA
- GAPCP-1 (glyceraldehyde-3-phosphate dehydrogenase of plastid 1): involved in, IBA
- PFK4 (phosphofructokinase 4): acts upstream of or within, IDA PMID:17485088 | involved in, IEA
- PFK3 (phosphofructokinase 3): acts upstream of or within, IDA PMID:17485088 | involved in, IEA
- PFK7 (phosphofructokinase 7): acts upstream of or within, IDA PMID:17485088 | involved in, IEA
- PFK5 (phosphofructokinase 5): acts upstream of or within, ISS PMID:17485088 | involved in, IEA
- FBA4 (Aldolase superfamily protein): involved in, IEA; IBA; ISS PMID:21782461
- AT1G56190 (Phosphoglycerate kinase family protein): acts upstream of or within, IMP PMID:28951489 | involved in, IEA; IBA
- FBA7 (Aldolase superfamily protein): involved in, IEA; IBA; ISS PMID:21782461
- PFK2 (phosphofructokinase 2): acts upstream of or within, ISS PMID:17485088 | involved in, IEA
- PFK1 (phosphofructokinase 1): acts upstream of or within, IDA PMID:17485088 | involved in, IEA
- FBA6 (Aldolase superfamily protein): involved in, IDA PMID:21782461; IEA; IBA
- TPI (triosephosphate isomerase): acts upstream of or within, IC PMID:12881492 | involved in, IEA; IBA
- PFK6 (phosphofructokinase 6): acts upstream of or within, IDA PMID:17485088 | involved in, IEA
- GAPC1 (glyceraldehyde-3-phosphate dehydrogenase C subunit 1): acts upstream of or within, TAS PMID:15533878; IDA PMID:18820081; IDA PMID:23569110; TAS PMID:3055302 | involved in, IBA; IEA
- PGK (phosphoglycerate kinase): acts upstream of or within, IMP PMID:28951489 | involved in, IEA; IBA
- GAPC2 (glyceraldehyde-3-phosphate dehydrogenase C2): acts upstream of or within, TAS PMID:15533878 | involved in, IBA; IEA
- FBA2 (fructose-bisphosphate aldolase 2): involved in, IEA; IBA; ISS PMID:21782461
- AT1G47845 (hexokinase): involved in, IBA; IEA
- FBA8 (Aldolase superfamily protein): involved in, IEA; IBA; ISS PMID:21782461
- FBA5 (Aldolase superfamily protein): involved in, IEA; IBA; ISS PMID:21782461
- PDE345 (Aldolase superfamily protein): involved in, IEA; IBA; ISS PMID:21782461

Genes annotated directly: involved in, IEA (12):
AT1G12000, AT1G20950, AT1G22170, AT1G76550, AT3G52990, ATHXK4, HKL1, HKL3, iPGAM1, iPGAM2, MEE51, PGM

Genes annotated directly: involved in, IEA; IBA (23):
- AT2G36580 (Pyruvate kinase family protein)
- AT3G04050 (Pyruvate kinase family protein)
- AT3G25960 (Pyruvate kinase family protein)
- AT3G49160 (pyruvate kinase family protein)
- AT3G55650 (Pyruvate kinase family protein)
- AT3G55810 (Pyruvate kinase family protein)
- AT4G26390 (Pyruvate kinase family protein)
- AT5G08570 (Pyruvate kinase family protein)
- AT5G42740 (Sugar isomerase (SIS) family protein)
- AT5G56350 (Pyruvate kinase family protein)
- AT5G63680 (Pyruvate kinase family protein)
- ENO1 (enolase 1)
- ENOC (cytosolic enolase)
- HXK1 (hexokinase 1)
- HXK2 (hexokinase 2)
- HXK3 (hexokinase 3)
- LOS2 (Enolase)
- PGI1 (phosphoglucose isomerase 1)
- PGK1 (phosphoglycerate kinase 1)
- PKP-ALPHA (Pyruvate kinase family protein)
- PKP-BETA1 (plastidic pyruvate kinase beta subunit 1)
- PKp3 (plastidial pyruvate kinase 3)
- TIM (triosephosphate isomerase)
